DRGX (dorsal root ganglia homeobox)
Homo sapiens, ChEA3 tissue library, cervix

Content: genes co-expressed with the factor in samples of this tissue

Co-expressed genes (300):
NGF, APCS, GU182355.5, CT47A1, RP11-126O22.2, MARK2P13, KIR3DP1, OR51G2, RP11-126O22.9, CT47B1, RTL3, TMEM114, RP11-290H9.2, LACRT, KCNH1, RP11-126O22.3, OR2AM1P, AC114783.1, RP11-358N4.6, RP11-31H15.2, RP11-126O22.6, RP4-717M23.2, CDK5P1, OR2H1, RP11-629P16.1,
AADACP1, ARHGAP42P3, ADAM20P2, OR2L8, OR10AG1, RP11-432M8.11, RP13-140E4.1, RP11-747H12.1, RP11-25P11.2, HMX3, C7orf33, GRXCR2, AC087499.7, CRYBB1, FAM90A6P, ZNF519P3, NOTCH2P1, SDR42E1P1, UMOD, TARS2P1, ADRA1B, RP11-88I21.1, CCND3, LCE1C, RP11-578F21.2,
ADAMTS15, TMEM59L, MTND4P29, LCE2C, KCNF1, SULT1C3, MTHFD2P5, OR7E39P, RANP7, AL357140.1, PNRC2P1, RP11-124G5.2, TAS1R2, DPPA5, CXorf66, RP11-392C20.1, RP11-197B12.1, OR7E15P, UNC93B8, CSN1S1, HSBP1P2, FEM1AP3, AC078899.3, RP5-905H7.10, RP11-314N2.2,
RP11-128A6.3, CTC-550M4.1, PSMD7P1, GKN3P, CSF1, YWHAZP8, NMD3P2, PAPPA2, NPHS2, RP11-274B18.3, SOX17, ELMO2P1, CCDC185, ITGB3, RP1-191J18.65, FAM231A, TMEM14DP, CLDN1, THAP12P8, OR7C1, RP13-238N7.2, WFDC13, OBP2B, FGF2, PGAM1P7,
GGTLC5P, TGFBI, KRT35, SPANXD, CARTPT, TMEM185A, RPS20P23, TMEM250, KIR2DL4, CAPZA3, RPL12P30, RP11-164A6.1, OR4F6, KRT7, B3GLCT, OR51A6P, PLSCR5, GPC1, CTD-2258A20.3, CTD-2014N11.3, CRLF1, PANX1, OTOP1, MID2, TNFRSF21,
AC137675.1, BCRP9, CTD-2613O8.1, FABP9, HSPA8P17, KRTAP26-1, LCE4A, NDUFS5P6, OR51A9P, RP11-432M8.3, RP11-983C2.1, RP3-431C21.1, HCFC2P1, KIR3DL3, FABP5P10, FRG2FP, ARSJ, GU182352.1, MGAT5, LYPLA2P3, CCND1, FGF1, MARK2P11, HTRA3, MRPL2P1,
BMPR1AP2, RP1-276J11.2, CES5A, MTCO2P20, COL6A5, RP5-925F19.1, OSBPL3, TOR1B, EIF4A3P1, MEPE, HTR3A, OPN1LW, AE000658.25, PLEKHA3P1, RP11-989E6.13, LUZP1, CYCSP41, RPL30P3, GOLGA6L11P, MEIS3P1, RP11-162O14.1, RP11-162O14.2, RP11-355B11.1, BRD7P5, CLSTN1,
CAPN2, KRTAP4-8, BLOC1S2P1, GALNT10, CTA-369K23.1, ADRA2A, RP11-566K19.8, LINC03043, JAG1, LDHAL6DP, CCN3, CRYGB, RP11-136I14.3, PROKR2, ZNF469, STK39, PTGFRN, OR7E11P, VANGL1, CD44, SPANXN1, RPS27P22, PLAU, MESTP1, BTF3P14,
MGLL, KRT127P, AF196972.4, RP11-58A17.3, OR51H2P, TBC1D13, AC008746.9, OR11G2, BTF3P8, RPSAP2, DCAF12, HMGN2P25, XXBAC-BPG118E17.10, TMEM121, KRT38, ITGA2, ZSWIM3, OSTF1P1, RP11-1166P10.1, EXT1, BCAR1P1, CTD-3105H18.4, KRT18P56, CLCN4, ACTG1,
PERP, RP11-344N17.9, GAPDHP29, ENTPD7, RP11-57B24.1, BUB3P1, CNN2P1, MBD3L4, PRR5-ARHGAP8, TFDP1, KLHDC7A, DUSP14, RP11-712C7.2, ULBP3, GS1-184P14.2, ADGRG7, RBM17P1, TRAV29DV5, AC124944.4, CASR, FOXE1, VAV2, RP11-370I10.4, FST, TGFBR2,
GHC-602D8.2, RP11-40G16.1, MROH2B, NCEH1, DSG2, CNTNAP3, OR6C1, IGSF3, CTNND2, GDF15, P4HA2, DNAH5, VGF, IRAK1, AC068042.1, GLT6D1, TLR12P, LAMC1, E2F7, RPL27AP8, PTP4A1P4, BTBD10P1, LYPD1, ITGA6, RP11-431K24.2,
ZNF322P1, RPS2P24, HSPA5, RP4-799G3.2, RPS3AP23, NDUFA12P1, BMX, FAT1, FKBP4P7, RPL22P5, RP11-295K3.1, NPBWR1, TNIK, THBS1, OR52N3P, EHD4, PDLIM5, EN1, MARCHF11, CD109, ACTB, TENM2, TCEA1P3, ALDH1B1, BCAR1P2
